Organism: Rattus norvegicus
Source: Gene Ontology annotations
Aspect: biological process
Evidence codes: IEA electronic annotation; ISO sequence orthology

Genes annotated directly (2):
- Rb1 (RB transcriptional corepressor 1): involved in, IEA; ISO
- Champ1 (chromosome alignment maintaining phosphoprotein 1): involved in, ISO

Further genes annotated to more specific terms (2):
- Aurkb (aurora kinase B)
- Bod1 (biorientation of chromosomes in cell division 1)

GO term: sister chromatid biorientation
The cell cycle process in which sister chromatids establish stable attachments to microtubules emanating from opposite spindle poles.
Identifier: GO:0031134
Synonyms: chromosome biorientation; sister kinetochore biorientation
Parent terms: is a attachment of spindle microtubules to kinetochore; part of sister chromatid segregation
Child terms with annotated genes: mitotic sister chromatid biorientation (2)
